Disease: Chronic myeloid leukemia, BCR/ABL-positive
Species: Homo sapiens
Database: DisGeNET, all sources
UMLS: C2861580
Class: Neoplastic Process

Score below 0.1, mostly text-mined (7):
- ABL1 (ABL proto-oncogene 1, non-receptor tyrosine kinase)
- EVPL (envoplakin)
- KIT (KIT proto-oncogene, receptor tyrosine kinase)
- STAT3 (signal transducer and activator of transcription 3)
- WT1 (WT1 transcription factor)
- CDR3 (Cerebellar degeneration-related autoantigen-3)
- SOCS3 (suppressor of cytokine signaling 3)
